microRNA set: MYT1L
Species: Homo sapiens
Database: miEAA, miRTarBase mature

microRNAs (6):
- hsa-miR-501-5p
- hsa-miR-335-5p
- hsa-miR-7856-5p
- hsa-miR-4503
- hsa-miR-6792-5p
- hsa-miR-26b-5p
